# ribose-5-phosphate isomerase activity

Organism: Drosophila melanogaster
Source: Gene Ontology annotations
Aspect: molecular function
Evidence codes: IBA biological aspect of ancestor; IDA direct assay; IEA electronic annotation

Catalysis of the reaction: aldehydo-D-ribose 5-phosphate = D-ribulose 5-phosphate.

Genes annotated directly (1):
- Rpi (Ribose-5-phosphate isomerase): enables, IDA PMID:4149211; IEA; IBA

Identifier: GO:0004751
Synonyms: 5-phosphoribose isomerase activity; D-ribose 5-phosphate isomerase activity; D-ribose-5-phosphate aldose-ketose-isomerase activity; D-ribose-5-phosphate ketol-isomerase activity; pentose phosphate isomerase (PPI); phosphopentoseisomerase activity
Parent terms: is a intramolecular oxidoreductase activity, interconverting aldoses and ketoses
